Phenotype: small third ventricle
Species: Mus musculus
Database: Mouse Genome Informatics, Mammalian Phenotype annotations of single-gene genotypes
Description: decreased size of the narrow cleft inferior to the corpus callosum, within the diencephalon, between the paired thalami; its floor is formed by the hypothalamus, its anterior wall by the lamina terminalis, and its roof by ependyma; it communicates with the fourth ventricle by the cerebral aqueduct, and with the lateral ventricles by the interventricular foramina
Identifier: MP:0013909
Synonyms: decreased 3rd ventricle size; decreased ventriculus tertius size; reduced 3rd ventricle size; reduced ventriculus tertius size; small 3rd ventricle; small ventriculus tertius
Parent terms: is a abnormal third ventricle morphology; is a small brain ventricles

Genes whose perturbation gives this phenotype (1):
- Sspo (SCO-spondin): Sspo<em1Lehm>/Sspo<em1Lehm> PMID:38049798
